Organism: Homo sapiens
Source: DisGeNET, all sources
Class: Acquired Abnormality

Score 0.1 to 0.3 (1):
- BMP2 (bone morphogenetic protein 2)

Score below 0.1, mostly text-mined (153):
PTH, VEGFA, RUNX2, BGLAP, IL6, TGFB1, PHB2, SIL1, PTRH1, TNFRSF11B, PECAM1, SOD1, BMP6, BMP7, CYP24A1, FGF2, MSTN, IGF1, IL1B, PCNA, PTGS2, TNF, SEMA3A, ERLEC1, PTOV1,
IFITM5, ACTB, ADCYAP1, ADM, ADRB2, ALOX5, ANGPT2, AQP5, STS, BDNF, BMP4, BMPR2, BTF3P11, CALCA, CAPG, CASR, CAT, RUNX1, CD34, CD38, CDKN2A, CTNNB1, CTSB, DCR, DMD,
DMP1, EFNB1, EPHA5, ERF, ESR1, FGFR3, FOXO1, GARS1, GDF2, GH1, GLB1, GLI1, GLI2, GUSB, IFNG, KRT6A, KRT7, KRT16, SMAD1, SMAD2, SMAD6, MBL2, MDK, ME1, MMP7,
MMP12, MT-CO2, MYB, NELL1, NGF, PAEP, PRDX1, PAM, PDGFB, PGC, PRRX1, POU2F2, PPA1, MAP2K7, PTX3, RBBP4, RORC, S100A10, CXCL12, SI, SOX2, SOX9, STAT5A, TFF3, TLR4,
UGT1A, VDR, BEST1, TRPV1, CCDC6, FGF23, BECN1, SQSTM1, MGAM, PDLIM7, CLOCK, NR1H4, SEMA4D, NES, WWP1, STRAP, LRIT1, SGSM3, REM1, GIT1, SOST, EXOSC3, BFAR, WNT4, UGT1A10,
UGT1A8, UGT1A7, UGT1A6, UGT1A5, UGT1A9, UGT1A4, UGT1A1, UGT1A3, TRIT1, MKS1, IFT80, SLC25A19, MLST8, NSD1, SHCBP1, WNT5B, TLCD3B, PHOSPHO1, SPINK6, MIR106A, MIR142, MIR186, MIR25, NPS, POTEF,
KLHL2P1, TRAP, MTCO2P12

Disease: Skin callus
UMLS: C0376154
